Organism: Aspergillus nidulans FGSC A4
Source: Gene Ontology annotations
Aspect: biological process
Evidence codes: IEA electronic annotation

Genes annotated directly (1):
- ANIA_03090 (guanine nucleotide-binding protein subunit alpha ganA): involved in, IEA

GO term: positive regulation of pheromone response MAPK cascade
Any process that activates or increases the frequency, rate or extent of a pheromone response MAPK cascade.
Identifier: GO:0062038
Parent terms: is a positive regulation of MAPK cascade; is a regulation of pheromone response MAPK cascade
Regulates: positively regulates pheromone response MAPK cascade
